acylglycerone-phosphate reductase (NADP+) activity
Macaca mulatta, Gene Ontology annotations

Catalysis of the reaction: 1-hexadecanoyl-sn-glycero-3-phosphate + NADP+ = 1-hexadecanoylglycerone 3-phosphate + H+ + NADPH.

Identifier: GO:0000140
Synonyms: 1-acyldihydroxyacetone-phosphate reductase activity
Parent terms: is a oxidoreductase activity, acting on the CH-OH group of donors, NAD or NADP as acceptor
Aspect: molecular function
Evidence codes: IEA electronic annotation

Genes annotated directly (1):
- DHRS7B (dehydrogenase/reductase 7B): enables, IEA
